Organism: Homo sapiens
Source: Enrichr library TISSUES Curated 2025 (part 3 of 3)
Set type: genes or proteins expressed in a tissue or cell type
Resource: https://tissues.jensenlab.org/Search

Genes, continued:
PUS10 MCOLN3 DEPDC7 KHDC1 ASS1 CMTM4 INSR OSTM1 DYDC2 EDRF1 GNA11 FAM171B PDLIM1 RNF169 CDC20B OR1J4 GTF3C3 DYNC2LI1 DPYD ACOT13 MARCHF5 PLAAT2 COMMD1 THAP3 TBP
TCP11X2 AIF1 LAMP2 ABHD1 RSPH9 DKK3 ROGDI SF3B4 SH3KBP1 LRIT1 NFXL1 SNX31 NIPSNAP3B LHCGR RASGRP1 UBR1 FCHO2 PRM2 IFT57 MAMDC4 DNMT3L CHMP5 DRC1 PLAA CCNG1
AKAP3 NUP210L ZNF384 LRRC58 CEP104 SLC12A6 MYT1L HYKK CTSH VPS8 NRGN NANOGNB FBXO8 ASF1A PEX19 SEPTIN7 DRC5 PDCD6 SNX14 SDF4 ANGPT4 TMUB2 BCL2L12 CRK SPATA13
TRIR DNAJB13 PDP2 CREB5 CIRSR OGDHL BNIPL MRRF MDN1 KCNK3 TRIM28 TMEM9B ASDURF PCDHB14 SLMAP SPINT2 KLHL35 TKTL1 INSC GDF6 BPIFA3 FAU UCN2 EIF3M POLM
SAMD12 PUM3 RAD52 ATL3 RPS6KL1 TEF STOML1 SYDE1 MYORG CEP20 TCL1B LRG1 PHLDA1 AK6 MAU2 VWA3B OR1C1 EIF4EBP2 SHISAL2A DUSP28 SEPTIN8 ACSS1 SLAIN1 RNF13 HNRNPH3
WNT10B WASHC2C AKT2 BAHD1 UBE2G1 SUN5 TCEAL1 GMPS TMEM106B SPACA3 DYM POFUT4 ATP6V0D2 RPS4X COASY ST3GAL1 RGPD5 NAPB SLC47A2 TOM1 CWF19L1 COL5A2 OR5C1 DRC8 PSMA6
SCFD2 CLDN12 GIGYF2 RPS6KA1 ZFAND4 ARL6IP4 CMKLR1 SYNPO COPZ1 PPP3CC ZSCAN21 CHD1L VPS4B POC1B-GALNT4 L3MBTL2 SACK1D PGAM5 CLDN6 CHCHD4 IFT22 ROBO2 FGL1 PLEKHB2 CCDC116 GRN
ADCYAP1 NNAT H3-5 RBPMS2 H2AC1 SLAMF8 DCP2 PTPDC1 STON1 PLS1 TMCC1 ZFYVE28 SLC7A5 APOL4 SEC16A TXNDC16 CD63 KCTD14 NDUFB5 DHX30 SLC52A1 COL16A1 UBP1 TRAPPC14 IDH3G
UBE2C CFAP69 ITIH5 DMRTB1 DMRTA1 MAGEH1 ACKR2 SPON1 SWT1 CHMP4C DROSHA MORC2 OTOGL MAN2A2 GOLPH3 LARS2 GARIN1B DNAJB11 SLC9A1 TPD52L2 CYGB SPATA22 TTC39A ESM1 SMOX
IPO7 HOXB2 RNASE7 PSMA5 PYCR2 NDRG1 TRAF3IP2 FAM222B SIN3A IFT54 ZHX1 RPRD2 KAZN CCDC9 VIM CEP135 ALDOC RACGAP1 CPVL PNN KLF6 TMEM52B BSDC1 PDPK1 POLA2
BAIAP2 UBE3B IMPA1 MVB12A NCAM2 FBLN2 ERI1 TMEM35B MIER3 FKBP9 GUCD1 RIDA MALT1 DDX43 HSP90AB1 ULK4 GAPDHS RFC4 SORBS2 UFL1 RBBP6 HIBCH HSPA1L ADI1 NPNT
CT83 ZMYND8 CHST9 DEFB4A STARD8 NLRC4 DCAF8L1 PGAM4 SERPINA5 TGOLN2 MPC1L CCNE1 DYNC2H1 WDR83OS UBE2I GALM ADGRE5 SLC34A3 VCPKMT GOLGA1 HOXB13 NDUFV3 SDHB SLC13A2 ADH1B
IPPK FBXL22 AK8 AMOTL2 TMEM200B TWIST1 UQCRB FSTL1 NEDD4L YRDC IL18 CDK7 CPT1C WDR35 TMEM217 SMCHD1 TMEM14B DIO3 ZNF443 SLTM TJP1 WDR48 CCT6B SOD1 CHID1
VSIG1 ARG2 CCNB1 ZDHHC3 GLS2 MAP3K13 ATP5F1C TDRD7 GNA12 GMPPA SMAD7 ADRB2 DDRGK1 BCL11B JAM2 MARVELD1 MLLT3 NGRN ATP1A4 LOXL3 DAGLB TDRP NECAB3 OSBPL3 SCCPDH
CLCN7 FOXD4L1 RPL7 CNPY4 ARRB1 CLK3 BEX3 PSMB5 DCDC1 DPP3 OVOL1 GJA9 TSNARE1 DCTN5 ERAL1 AKAP5 EVA1A FABP7 SLC25A37 ATP6V0E1 LSM3 IRAK1 PLSCR2 LRRC52 CCDC112
PLPP3 CHPF ABCB5 NRAS SVIP AREG LIN7B PLPP2 SERPINB1 DNAJA3 SORBS1 PDCD6IP KCNIP1 RBM27 NME9 RABEP2 ITPRIP FBXO3 WASHC3 ATG12 ITGB5 ABCA5 FBLIM1 SLCO4A1 SPDEF
FPGS GBE1 OXCT1 KLRK1 ERP44 USP51 HYAL3 PDXDC1 DEFB125 NAGLU MFF FOXB1 TAB2 CDH24 FOXO3 DCAF11 TTLL10 C1QL1 FBXW5 OR2M3 IGFBP3 MECR CDK2AP1 CDK15 PLXNA4
BECN1 MAGI1 IL16 PABPC3 ALDH16A1 RBFOX2 RBBP7 KCTD3 HBG2 CALM2 CCDC178 LANCL1 MAF1 PAQR7 SEPSECS EIF1AX DIPK2A SDHA SSX1 MCCC2 SPATA24 FYN CRY2 ANXA2R RAVER2
RGS9BP SLC31A2 PIH1D2 TUBGCP3 CELSR1 AKAP12 SCOC PLXNC1 KRTAP2-3 PORCN TNFRSF25 SPINK6 IGBP1 WDR5B STRN4 TFF1 PNPT1 TET1 SPOCK1 BORCS7 TBX1 EIF3A CACHD1 MSL3 BLCAP
CCDC86 UBC VIRMA NMRK1 TBCA PAK1IP1 NOC3L C1D ATP1B1 SMPD1 TMC2 ZNF14 ODAD4 EPC2 IVNS1ABP SSUH2 TM7SF2 ZNF76 ENPP3 TAX1BP1 SLC16A4 RYK TBC1D10B TLK1 DHX29
ATP6V0A4 DOCK4 AKR1E2 OR51E2 SULT4A1 GCNA ASTN2 ACTR10 ARL8B ZNF318 CAPN3 TMEM51 DIPK1C BET1 HIC2 CERS3 KPNA2 SUGT1 ZBED5 HNRNPF EPPIN-WFDC6 ABHD13 COL7A1 CAPN2 CCDC102B
ZMYM2 PDZD8 MUC6 CAPNS1 SARS1 PRRC2A DYNC1I2 JAKMIP1 ATG4D LGALS14 CREM LRRCC1 CGB8 RAB42 EBPL SLC12A7 GJB1 GPR176 RAB13 GUK1 TEN1 CDCA8 CCNB2 RAD23B FLNB
CFDP1 CNKSR2 OR10J1 OSBP WDR81 LIMS1 AKAP11 DDX55 ARID3B PYURF CMTM3 ISCA1 TRIM49 NKAPD1 PHB1 RTN4 TXLNA TOMM34 ORAI3 BCL2 ZBTB6 VASH2 TELO2 IWS1 HEATR9
PROK2 ZNF223 DDX28 UFC1 RPP30 MAP7D1 PRKN PLEKHH3 XBP1 TCF15 TCF21 ACAD11 NMNAT1 RASSF7 GNG7 ZDHHC23 RRAS2 UBE2S CNOT7 SDCBP GAR1 CCR7 ERCC1 SMARCAD1 CAND2
UPF1 ZFP90 AP2A2 ANKS6 RABL3 FNTA NCBP1 COL5A1 SNX4 INTS13 DNAJB14 SMG7 OR8J1 SNTB2 TRMT61A MOB1A DPEP3 MAP7D2 ZNF383 DCLRE1B APOH HACD3 CALHM6 ZMYM4 THRB
ARMH4 CPSF7 RGL2 AK9 PJA1 FUNDC2 UGT3A1 CTAGE1 ANXA4 PARP11 NPL ABT1 ZSCAN2 ERCC2 PITPNA HOXC11 KNTC1 SLC25A17 SYCP3 HDAC2 NCAPD2 FAM149B1 FOXI2 CYYR1 RAB6C
ENG DNAJC5G NBPF15 PIGF TRIML2 USP54 TRAF5 AP2B1 FAAP24 ARHGEF28 ZSCAN16 PMAIP1 UGP2 ANKRD13C PPOX SPATA31A7 CTSD PCDHB13 HS3ST1 TPCN2 GOLGA8B TP53RK TKT GRIPAP1 KCTD17
CNOT3 LRRC41 SLC24A4 BHMT2 OTOA SLC2A5 RNPC3 CHMP1A USP21 VPS41 RIOX1 HPS3 ZFAND3 PPP1R21 RRM1 CEP152 RHEX CFAP43 RNF216 B4GALT1 DPYSL2 PRKACG ABI2 ASB9 KRTDAP
RNF7 ADD1 RPL10A CD2AP TMEM14C LACC1 YOD1 SIRPG OR10S1 EIF2B4 EFHC2 CD52 ASPSCR1 MAMDC2 KIF24 TESMIN ASB2 PTRH1 RTL4 USP24 CLMN ACTN4 VPS29 NDE1 EEF1AKMT4-ECE2
CCN4 SLC9A7 SGTB GAPDH AP4S1 SPSB2 ABHD11 SULT2B1 GNAI2 PLGRKT ZNF449 CAPZA2 TNRC6A SAMD14 HSPA4L ZMYND19 GALNT6 NR2C1 SUMO2 TUBB4B NFYB HSFY1 KDM4D DENND1B SNX1
SLC29A2 VPS4A SMNDC1 DLX5 RNF213 FKBP10 PRR16 TXNIP DOC2A CD84 VPS39 GSTO1 ARHGEF1 PTTG1 ODAD2 ACE FITM2 PLCB2 RPS19BP1 MBTPS1 ZNF541 GALNT15 PYGL ZNF799 RARG
ST6GAL2 UBN2 RBM46 MTG2 PLAU PRR5L LPCAT4 PAWR UBE2L3 CSRP1 ZNF524 TRAPPC8 DEAF1 KLRD1 FBXO21 ZNF823 SGPP1 ACBD3 RTKN2 COX6B1 EHD4 OR52H1 NAAA VPS50 VIT
MS4A6E MESD UTP25 CCDC68 OR4D5 METAP2 HSH2D TXNDC9 KIF27 NEFH TTF2 AKR1C3 MADD TRDMT1 CAPRIN2 KIAA1549 XPO5 SLC9B1 KIF2A RPL14 TTC8 SLC7A6OS PLXND1 TMTC3 CXCL10
SPDYE3 FDX1 RBM5 PTPN9 CCNH FER CERCAM PDE6D SLAMF1 HSPA6 HDAC5 FDXR JARID2 WDSUB1 SNCA ADRB1 CCN5 PGM2L1 SPATC1L MLLT10 POC1B DHRS7B NOG PATL1 MYCBP2
ADGRE1 SNU13 HPGDS ADM CBX6 DCAF10 RPL27A TSPAN14 SIAE SENP6 TGM5 GLB1 ARHGEF6 CALCR RBMY1F OR8G1 LYPD6B PPP1R2C HSPA13 CYB5R2 OSGEP ZNF618 UBR7 PIEZO2 NPAS4
NES MRAS PRSS12 PITPNB FCHSD2 EIF2AK1 SLC15A2 SIRT3 USP13 MEF2D ARL4C EXOSC10 RBMX MAN2B1 EML4 CCT5 QSOX1 RAB33B DHRS4 NGLY1 CTTN SOX30 GPR137 NASP OR4K1
PHRF1 SERBP1 ICAM1 FAIM JUN B3GAT3 DEK KIF1B ZNF565 GALNT9 SPAG1 FTL EDARADD FGD4 LRRC59 CNNM2 TEKT4 HSPD1 TGIF1 TEX38 PDCD10 ZNF566 VCL KLC4 YTHDF1
BMPR1A CEP63 TERB1 CAPN1 SLC35F6 NOP9 NUP214 KIZ PLPP6 TMEM74B MAGEF1 TNFRSF6B HOGA1 HSD11B1 TEX28 PRIMPOL TMEM140 TNFRSF11B EFNB3 ZNF627 DEFB1 RAD17 CEP112 NRK PMFBP1
PRELID3B ZNF503 MAPKBP1 NUP210 DERL3 PPP2R5A GPN1 CFAP210 CHAD KLF15 SIPA1 RORA SDCBP2 TOB2 NDUFB10 IPO4 FAM114A2 NFYA IFT43 PPP2R5D TLE1 SPZ1 IRF1 ARHGAP30 EML1
BOD1L1 KIDINS220 HNRNPA0 ZBTB44 SLC13A1 MELTF TCF12 PACSIN2 SREBF1 ADGRG2 DYDC1 ARF3 PTMS SSX2B DYRK1B ILK MYLK RO60 TRIAP1 TRPC4AP OR5K1 SS18L1 SNRNP40 TRMT6 FBXO30
DST OGFOD3 PPP1CB RAB3GAP2 ABCC12 FAM209B AURKA EDEM3 NEK4 GAS6 SRRM1 ENKD1 RINL LSM2 TRIM27 EXOSC2 STK40 MRPL4 IGFBP2 GANC LARP7 AHSA1 ZNF28 AFG2A TMEM176B
NUDCD3 SLC6A8 UNC80 MIA KCNK5 CIPC GLYAT TULP2 RPL12 IDH3B SETMAR C1QBP ZNF548 RAD9A TMIGD2 TCF7L2 ZNF559 PDE4DIP SOX6 ZNF606 TMEM245 ZSWIM3 GAREM1 WDR45B LRRC1
ANGPTL2 SUB1 PARP12 P4HTM CTPS2 HAPLN1 DBN1 ACTL8 CDY2B LDHC ERI2 TEX44 DOCK6 DAO KIF20B SENP3 ACVR2A PRKCZ TTC19 GLMN NAA25 RCC1L ZNF236 RAB23 CTNNA1
SIVA1 SYCE3 RDH5 SRGAP1 DKKL1 NBR1 SLC13A3 FANCG NOA1 ARHGAP17 SDF2 PSENEN MICALL2 CPNE2 PDZRN3 BMF CYS1 WDR91 MIGA2 CIB1 PARVA CS STARD3NL ZGRF1 MRPL15
COPS3 DDIT4 WRAP53 GGTLC2 CSNK2A2 FANCA TAMALIN SCAND3 ATP5F1E SOX5 HNRNPAB FATE1 SAXO1 CSNK1D NT5C3A TTF1 ERMP1 CD69 CARNS1 SLC6A15 MRPL3 HACE1 PPP3R2 PAPPA MAIP1
PKIB UTP6 SUSD1 SHISA3 RALGDS KLK2 ZNF705A DMAC1 H4C15 GK3 RUVBL2 PLK4 GNS RGPD1 CHST14 TNFSF4 VAT1 DENND2B EPS8L1 FAM161B ZER1 LLGL2 ZBED1 LDLRAP1 CSN1S1
YWHAE DAW1 CLEC3A TSG101 MARK3 ALDH7A1 PIGY COQ10B GPR157 RRAS EYA4 ARHGAP19 KDM4B RBM22 FAM111B RNF223 SMARCD2 NEBL LOXL4 SEC13 PFDN6 PARP10 PDLIM5 SNRNP200 ZBTB33
CARS2 GHR NFATC3 TPD52L3 NDOR1 ZNF462 BRAT1 PPP1R3F CYTIP HARBI1 HOOK1 PSD4 NUCKS1 HSD3B1 NLK SLC39A9 PIWIL1 TP53I11 GTF3C1 PTPRD DMPK TMOD1 SDAD1 TCTN1 TFB1M
ZNF473 GUCY2C ZNF267 ZNF740 OR6V1 SLC25A5 COQ9 OR4C13 PHETA1 C1GALT1C1 HMGB4 SERPINB13 BIRC5 PSMB3 MBIP IFT20 MRPL24 ZCWPW1 NOX4 ZSCAN4 SLC30A2 ALDH3A1 RNF6 SPATA33 SH3BGRL2
ERLEC1 ENY2 TOR1AIP1 LACTB2 LIMA1 FCER1A TAF6 ECHS1 PROC FBXL5 TUFM SAMD1 NUDT16 P3H3 AGTPBP1 DDX11 BRWD1 HADHA MMP1 SEPTIN9 SLC43A3 GEMIN4 KRT4 ITPKC WWC3
ADHFE1 MTFR1L CBX1 JAG1 PGK2 NLRP2 ZG16B PHF13 DHX36 HMMR AIF1L CNNM3 GARIN5A CYP4A22 GABRB3 LRWD1 TFIP11 NME4 RHOD NTN1 GCGR ZNHIT3 UBA2 PIP4K2C MAGEA11
HAUS1 GRK6 P3H4 SYNE1 ZNF772 ZNF543 ETV5 THEM6 RTF2 SKA1 MED21 TAF9 KIF18A PSMC1 CTCF GABPB2 RNASE12 TACC2 TEX19 ARL5A RESF1 PGA5 ZNF747 MIOS SELPLG
SLC10A6 PTGR3 FSTL3 CYP11A1 ZNF732 HDHD5 HMGCS1 DDTL LEF1 ST3GAL4 WDR70 NCAPH2 ZNF677 LOXL2 ZNF100 TDRD6 SPDYE1 BOD1 ABCC4 S100A2 FBXO11 PAN3 UBE2D3 ZNF367 KRTAP21-3
INTS11 ADD3 SEPTIN12 NSG1 TTC23L BCAS3 PSIP1 STOX1 LYRM2 IGFBP7 CYTH1 ZHX3 OPN3 SESN2 CRYBG1 TCEAL4 ETAA1 MANEAL IGSF10 TRMT44 PARD6G NUS1 FAM3B ZNF25 AACS
HSD17B1 PSG5 YWHAQ AMACR PSME2 ANKRD53 PLPP1 USP4 KLHL27 IL36RN SERPINB9 CRHBP TRMT10A MEA1 TRIM61 MIB1 CMBL SMIM20 PCYOX1L TRAPPC6B SNAI2 TXNRD1 PES1 TUSC2 PRKG1
RAP1B CFLAR DRAM1 ZNF202 RSBN1 STX4 GANAB CD33 FRMPD1 ATOX1 MAGEL2 DNAJC5B ZBTB1 TIMP3 ZSWIM2 WDR72 WDR76 NAE1 PIN4 FPR1 C1QL4 SERPINB6 HYCC1 SLC30A4 GASK1B
CDH6 MEDAG PCDHB11 SPDYE2 FLII ANTXR2 TOR3A LYZL4 COL4A1 SCAF8 ACP4 ZNF284 FECH SCNN1D CALML4 KIF1C BCAR3 CTBS VPS53 DDX25 INPP4B PINX1 COA1 POMGNT1 IRS4
TGM4 TTC21A ALG3 CD163L1 PCDHB8 MAN1A2 DDR1 CFAP97 FABP3 DENND6B PRPF39 NSFL1C KCTD9 RAD54L2 AGTR2 NPS ARHGAP11B SERPINE2 KNG1 LIFR SLIT3 SLC35D2 NUDCD2 ZNF140 OXA1L
RAD18 ANKRD33 DDI2 ACBD5 SUDS3 HMCN2 TALDO1 TEKTL1 SNAP47 AQP5 INSRR LRIF1 RAB28 ST6GALNAC3 NDST2 NUDT4 TAGLN SBNO2 APOL1 SPINK2 SPRTN MT1X XRCC5 OSBPL5 GLRX3
ARHGEF39 CCDC18 POF1B SARAF HSPA14 LIMS4 TSSK2 POLI SERGEF COL1A2 THAP6 UGT2B17 AREL1 OPTN KAT8 CDC20 SLC16A1 SLC22A14 CFAP206 ROBO1 CDK13 DEFB106A SNRNP48 OCM ACAD8
DDX3Y FRMD1 PRKCI SLC23A1 CENPS-CORT H3C7 TMED5 IL22RA2 CHST1 PICALM TSHZ1 KRTAP11-1 UBQLN3 EPN1 ARHGEF10 SCD TMTC1 PLK1 MAPKAPK2 WNT6 VANGL1 TCAF1 RARRES2 SLC1A5 ANXA1
CKAP2L TMBIM6 PLOD1 MAGOHB NIPBL MEIS1 S1PR5 MON1A CENPI CACUL1 ZNF654 TFAP2A EXOC5 PEX14 CTAGE8 PKMYT1 FGF13 BNIP1 BORCS6 CHRAC1 GNG12 SLFNL1 DALRD3 DMTN SGCE
LSG1 AP5S1 FKBP6 POMGNT2 EIF1B CEP290 APOO RBMY1D NT5C1B-RDH14 FAM114A1 ARFGAP1 UNC13B PAIP1 UBR3 LRRC28 DEPDC1 RPS19 PPP1R42 SLC28A2 RACK1 CCDC186 TP53BP1 MTFR1 ASCC3 DUSP7
DELE1 RNF44 GNA13 GCLC TLL2 ACSM3 HNF1A RAB21 ARMC3 FNDC4 OTULIN DNAH1 TNS3 USP37 GALC PHF10 OR4D1 DYNLT2B PYCR1 NHS NFATC2IP FKBP5 CNN3 KCNJ6 AKR1B1
KANK3 PPP3CA CEACAM21 EBF1 PTPN2 CYP4B1 LTK F8 ITLN1 TICAM1 ZNF18 KBTBD6 NOAZFP MFAP2 TRMT61B DHRSX CDC42 NUDT14 TEK PUS7 IGLL1 CILP ADAM29 SMC4 PFKFB4
PDIA3 SH3RF2 PARS2 WBP11 RAG1 CNPY3 ZNF385B GRHL2 WDHD1 RGS19 FBXO38 COX7A2L SHTN1 FOXJ1 IRX2 BCL6B PMM2 CCDC81 STARD10 GGA3 PRUNE1 AHDC1 NIBAN2 PIGM KSR2
CALHM5 TMEM183A ZNF365 WWP2 ZNF93 PIDD1 DACT2 TGFB3 MFN1 SNX2 CCNL2 MEST SFTPA2 PCGF6 CEP19 GCA SAYSD1 RAB24 CD46 TM2D1 ACRV1 CARNMT1 IPCEF1 NPHS2 GPCPD1
SAR1B MASP1 ZNF280D MRFAP1L1 ORAI1 ANKRD6 SPANXA1 PRR19 BPNT2 CEP70 SPPL2A BRF2 SRXN1 COL28A1 NAGPA HHAT TUBB4A MBOAT1 FAM81B CSE1L GTF3C5 ZNF490 TXN2 POLG2 MOSPD2
HCFC1R1 GJB7 CCSER2 BLVRA SMAD5 DCAF12 JPT2 ISY1-RAB43 AGR2 PMP2 VAMP1 JAGN1 CENPO UBTD2 HNMT CEP192 LY6E SYNM ETNPPL ATP11B KNL1 TMEM63B TLE3 VEPH1 ALG9
ITGA3 SH3GL1 MYBPH KRT10 ZNF783 MTX1 GM2A LYPD5 RPE INTS3 CCDC40 H2BC1 KASH5 PPP1R13L BTBD2 LRRN4CL GINS4 SORT1 NAPRT SPATA32 HSPBAP1 ZBTB46 FASTKD1 BCAT2 BCL7B
ZFP91 NAB1 PARD3 ZDHHC5 USP27X SPACA9 CEACAM19 MYO15B FAM53A SNTA1 PPDPF E2F8 GRAMD1C NKIRAS2 CEP295NL AZIN1 HENMT1 PSMA3 TMEM254 MMRN2 RECQL5 NDUFAF7 HGD PLRG1 KRTAP1-5
RPS28 TLR5 ESAM UBE2H TAF1A TMEM209 SGMS2 ZBBX HOOK3 TRPC6 KLHDC10 PTK7 ZNF30 KRABD5 RYR2 HEATR5A MAGEB2 SLC1A1 GPBP1 PRKD1 COX20 DDX54 PKM SLC36A1 TK1
CCDC170 TWSG1 CTHRC1 NEK2 MS4A8 ARSL SCML2 NSUN4 TSC2 CREB3L4 BUB3 RET SLX1A BCO2 WT1 RAB11FIP1 SIRPB1 LXN ZNF211 UCK1 NKX3-1 PPAN-P2RY11 DYRK4 PROKR1 PPIL6
CCDC8 FGFR2 ADPRHL1 GLE1 RASD1 STRIP1 KEAP1 TUBB6 MROH2B PTPMT1 TAFA1 ZBTB39 RPAIN DNAI7 ZBTB17 ATIC EFHC1 USP5 CTSZ CCDC187 UCP2 ZPBP2 SECISBP2 FAM111A QRICH1
HSD17B7 TYW1 CASK ZGLP1 ZNF653 NDUFS4 ABTB2 SPG11 RNF32 SGK3 CYTH2 H1-1 MAMSTR PRPF40B MAGED4B ZNF431 GRHPR AMPD3 COTL1 TENT4B HGSNAT ZP3 APPBP2 ZNF233 CHRDL1
CAPN15 NPRL2 MPPED2 DNPEP SGSH TRAPPC1 PHLPP2 DEFB105B OR7A17 DHDH SETD2 DENND1A EIF4G2 DCAF4 KRIT1 RBM44 LZTFL1 RNF8 DPY19L2 GLG1 SDHC PTPN6 SERPINE1 PIAS2 EHMT2
STIP1 HNRNPR FAH EXD1 ANO6 SLC39A7 HYCC2 ABHD15 TYMS SPOUT1 FUT6 TMEM185A NOTCH2NLB P2RY13 TUBB RPP14 PLS3 BLZF1 ZNF668 KLHL22 CNN1 MUC5AC COL4A4 NACA2 IL13RA2
CFAP54 PGK1 TRPV6 NFASC ZNF326 AHCY SPATA2L ADORA3 HYPK ZNF573 ANAPC15 DUT ABCB8 R3HDM1 ACVR1 RBM17 TRIM11 DPCD ATP2A3 NXN MAN2C1 ZGPAT IL17RD NT5C2 CWF19L2
VNN2 NAGA FGFR1 THOC3 TEX11 DUSP12 GSTCD OR1E1 SERPINA3 COX7A1 SERPINB8 NUDT3 GATA5 AKR1C2 DHCR24 THYN1 LDAH IL17RC DDX20 VPREB3 NCOA2 CBR4 CFAP53 UPK3A OLR1
NSMAF ZNF564 DAAM1 PAPOLA AUTS2 ARMC9 TSGA10 RBBP8 PROK1 CST8 EXOC3 NFIL3 PCNA HADHB NCAM1 PTAFR ACMSD KDM4A SIK3 RIBC2 ATP2C1 TMEM216 C5AR2 CDK9 DNAAF19
SGO2 CMAS GNB1 ADCK1 PPM1F AHCYL1 TMUB1 CFAP73 OPRD1 NAA60 CDK16 PDGFRA CACTIN H2BC21 MOK CMA1 MTARC1 CDC5L DTNBP1 SLC2A9 GDF7 SMAD6 TFPT REEP3 MORC1
SHISA4 MLF1 ISL1 LPAR1 ZBTB20 ATP1B3 ARHGDIA AGFG1 MYOZ3 NLRP4 PEPD ELSPBP1 CAPZA3 SLC66A3 NDRG3 PEX12 MAST2 NXF1 PRKCSH TUBD1 TMEM63A FTO DNAJC27 ADM2 FFAR3
FRS2 HVCN1 NAT10 SLC25A36 ASIC1 THSD1 TBC1D22A TLE5 KCNIP2 TSSK3 RPL15 UBA5 ABITRAM PCSK1N COL13A1 IL4R SSBP2 MACROH2A1 VRK3 WNT16 ZMPSTE24 GINM1 CEP250 GPR82 DOCK5
SEC62 PTBP3 GMPR MMP14 NBAS CHD7 KLF10 PNMA3 TAF8 HOXB6 MRPL49 WDR45 UGCG P3H1 NSD3 AOPEP NUDT16L1 IGFN1 RPL26 RNASE6 PTP4A1 BRD10 RPS16 MPV17L2 TSPYL5
PRPF19 PPP2R1A SLC26A1 REP15 FBXO24 TMEM144 ANKRD31 SRSF6 GTF2I SCNN1A MAF SPATA18 EMSY PCSK2 TBC1D9B SSH3 CCPG1 GPATCH11 CCDC14 HSPB9 POPDC2 KCMF1 PRAP1 SLC17A9 STEAP2
HTRA3 CSTB EXOC7 MPP7 POLGARF PNLDC1 TREML2 SIPA1L2 EFCAB6 PPT1 OTUD4 MEP1B LIMCH1 ZNF436 LEMD3 THAP11 ASRGL1 UBXN2A TSEN2 NR2C2AP ARHGEF5 NPRL3 LRRC37A3 PRKCA DPY30
IFNAR1 TM2D2 ITCH PRXL2A DTD1 SOX18 ATG16L1 ZBTB32 AFAP1L1 CA4 TMEM132C H2BC4 CD320 SAMD4B MED25 RHEBL1 CD36 NR1D1 RBAK-RBAKDN CSHL1 RNF20 FAHD2B WFDC1 CLSTN2 OLFML1
CTSV TBK1 DRC3 CTTNBP2 ACP3 PUM1 TMEM239 VRK2 SLC24A5 TRPV1 KATNAL1 ICAM4 PGAP4 JOSD2 MSL1 EFHD1 PSMD12 KLC3 GRK4 WFDC11 RAI14 SPATA4 TMEM31 PAEP COPS6
KRT18 SERINC3 KLHDC3 TBC1D32 SAP130 SMARCA5 INCENP NR6A1 DIS3L2 PAPPA2 NUDT15 TGFBR2 TRIM56 EIF5B ERCC8 IMPACT PTPRU ZNF701 DYNC1H1 POLN RBX1 THPO TP53TG3F ODAPH PNMA2
DHRS1 ZNF512B ZNF292 ZNF600 CCND1 QTGAL MZF1 AGTR1 TMEM14A PPA1 SUSD4 CHEK1 TMEM109 H2AZ1 SCNN1G SPATC1 ACSM5 ATRAID CLTC MRPL45 ALDH4A1 CLINT1 DEFB132 TLCD1 SCRN2
MAGED4 FCGR2B FMOD CGNL1 TXNDC12 LETMD1 DDR2 CREG1 CCDC92 OR8B8 LIPJ DOCK8 CLTRN SLC39A11 TLE4 INTS1 UBXN7 TMEM127 MFGE8 DDX3X MPLKIP MPHOSPH8 CDC123 ULBP3 PRRC2C
NBPF4 ODF2 NOXA1 COL3A1 CLDN8 MUSK CHFR PPP4R3C GPR183 PUM2 PRAME NUBP2 TNFRSF21 COL4A3 CNOT12 TMCO5A TRIM2 RAPGEF4 IL17RE ARID3A BMPR1B MACROD2 OR5V1 OR7A10 RPL3
ABCF2 KDELR1 RNF148 ADAM28 COPB2 PARPBP RAPGEF1 EMILIN2 ZFPM1 EPM2AIP1 MED22 ZNF558 CARHSP1 CCNL1 RASD2 UPP1 PSMA1 CYP1A1 TVP23B ZNF513 PUS3 ALDH9A1 ZNF416 PTK6 WARS1
ZNF696 ARMC10 CTSB PABIR2 POU4F2 NT5C3B VSNL1 FAXDC2 ATP5PD ZNF716 RECQL BMP1 OR5B2 ELL2 PRPF40A RIGI GALNT14 KCNN4 ZNF169 VPS35L GDF5 MECP2 ASB7 MRGPRX3 CSRP2
GDF3 OTUD6A ZDBF2 ACADVL PLPPR3 SLC15A3 JRKL CDR2 CFAP58 RNASEL AADACL2 BCAM GTPBP10 PIGG TTLL7 PAGE4 AFF3 IFNAR2 SDCCAG8 ALDH3B1 ATP11C CANT1 LOC102724428 ZNF396 OR10AD1
IQCB1 CSRNP1 RPGRIP1L LRTM3 GARNL3 HS3ST3B1 STK10 LY96 TNFSF13B TDO2 UBE2D2 FUT4 DOCK9 CCNA1 LYSMD1 CD70 ZBTB49 ZNF251 B3GALNT2 ANKRD34A PTGR1 NPHP3 SEPTIN1 PPIF CD200R1
CDC34 ZFP36 COX6A1 ZHX2 ZNF24 FKBP15 ZDHHC1 CPO FBLN7 TVP23C-CDRT4 RMND1 FBXO6 STARD3 MAGT1 POLR1E FUCA1 RPS14 BRF1 TYRO3 TLR4 PPA2 ENOSF1 CKAP4 ATP5ME CYB5B
MCF2 TM4SF19 CDK11B PDILT TMBIM4 PRRC1 FAM120B SMN1 POGK RHBDF1 ANKRD13A DNAI4 ALS2CL BACE2 KDSR PACSIN3 FSCN1 SUCNR1 MORN4 HOMER3 PBK PPP1R12C VAX2 CDC27 URI1
RGMA IL33R ZNF662 KALRN EML6 ABHD12 LYPLAL1 NID2 SLC7A13 PDXK AVPR2 SMURF1 RYR1 SLCO6A1 POMZP3 SLC20A2 WDR20 CRY1 UGGT2 STARD7 NEK10 DSTN CHTOP RGPD6 PCSK7
GGT1 CEL COG3 CEBPD CYP4Z1 TMEM33 TPMT TPBG INSL4 NIPAL3 ANO1 SLC14A2 TBX21 SLC16A9 ZNF439 HDAC6 SRD5A2 CFAP46 GABARAPL1 CLPTM1 ATP7A CCN3 HSFX2 SEMG2 TBC1D26
CLPSL1 MAP3K15 CCDC181 TMEM38B CLPB URGCP ZNF3 CHGA CEP41 RALGPS2 C1GALT1 PSMG3 TNFAIP3 ESR2 NR3C2 USP6NL EPHA10 DNAH5 TRPM7 SPEF1 MRPL34 ATP6V1B1 SIRAL2 CMTR1 MNT
DAZAP2 TCAP SPATA21 WDR55 MEAK7 SLC25A10 PHLDA3 CNTROB FAAH2 TSPAN1 DDO IGSF1 PRICKLE1 MRPS30 GNB4 CCNI2 SPRED2 MCM8 RNFT2 RHBDD1 RAI1 LRRC40 TIPIN WWP1 ZNF114
PGAP1 HIKESHI IFI16 SPATA9 MDK FLT3 APLN TTC28 KCNJ10 PSMB6 SEMA3D GRID2 CDKN2C NOD2 RNF34 TBC1D20 NCAPD3 SULF1 RPS5 WDR1 ADAM9 NCR3LG1 SMYD5 DUSP19 ACD
ACOT7 ZNF219 FCSK GC MCM5 ZNF205 CDH5 KLHL42 FMNL3 ZMAT2 MTM1 ZNF682 TPK1 AURKC ARHGEF40 MRM1 PCDHA8 ATG13 DUSP5 MFSD2A SRSF5 CDC14C OR9A4 ENPP1 PRKD3
HIBADH FBL ACO1 DEPDC5 AHR RMI1 FAR2 FAM161A MLST8 MAP4K4 LTV1 PCF11 TRA2A ADRA1A LIG4 ATOH8 RNASE11 ZNF500 SLC36A3 NLRP1 DENR ZBTB45 TLR8 TMEM40 RGS7BP
PPARD ABHD12B LMCD1 EDNRB B3GNT2 ERGIC3 ERGIC1 CLIC1 GRB2 PIK3R2 ECI1 STK39 SIRT7 MRPS31 CTDP1 HECTD4 ZIM3 PLD2 PIP4P2 CD2BP2 ERRFI1 PDGFD GRK2 CLEC12B HNRNPM
S100A11 CNBP PCYOX1 PLAAT4 TMEM69 ICA1L PPP2R3B CCDC126 FUCA2 RPS26 COG7 KRTAP6-2 KDELR2 MBNL1 CALR KDELR3 AAAS TFCP2L1 VARS1 ATRIP IRF3 ESRRA JHY CAV2 LRP8
ISG20L2 GPAT3 TMEM170A CTNNA2 OIP5 KCNJ16 PARVG SSR3 EMC10 NUP98 SPANXA2 PTGES2 EPHA1 ZNF678 FSBP RAD54L DNAJC24 TMEM256 USP30 ZXDC SLC22A11 ATP6V0E2 IDO2 E2F5 MAK16
FIGNL1 SAXO6 CYP2C8 ACBD4 ACYP2 FMR1 PACRG PCGF5 PXDN PCID2 NKAP ACTL9 GPS2 NEDD1 GOLGA3 WDR59 FBXO15 RAB14 NAV2 RPL6 BRD4 L2HGDH PIP5K1B HOXD8 BRMS1L
TNFRSF10A TBL2 DPH6 SDC4 NELFB ABRAXAS2 NCEH1 SHB ERCC6L2 FMR1NB CLCNKA TBX3 TMEM132A SLC44A2 P2RY12 CHMP4B CMTM6 LYPLA2 DEFB124 CCDC117 HSP90AA1 SYAP1 VPS51 WDR83 GK2
ROBO4 GLRX EXOC1 ATP5PF ULBP1 MYH14 PTGFR GJD3 FAM9B CLDN1 ORC3 DRC2 SLC2A8 TAF10 MEGF11 PRR13 BICDL1 SIKE1 KIN ACTA2 LRRN1 PLXDC2 NOXO1 SUZ12 TACSTD2
PLEKHN1 AP4E1 ENDOU EPB41L5 ZC2HC1C POLK NDUFS1 MSH4 SMCO3 MED6 PCMT1 PSMD10 CEP164 ZNF821 SLC10A7 SLF2 RAB40C PROSER3 ENOX1 PAPOLG CXCL12 EHBP1 DDAH1 DKC1 PSMD8
FEM1B IFT46 PECR COMMD10 CORO1A ZNF567 CUL5 A4GALT LETM1 CYB561 NCK2 ANKMY2 SPAG5 SPPL2B POP5 COBLL1 VASN P2RX5 LOC124905743 KIFAP3 SLC35E2B APH1B ZNF703 MRNIP SAMD9
ANKMY1 RSRC1 CCDC80 STKLD1 GET4 CEP120 NUP155 SUPT20H ITFG2 NTHL1 TUFT1 HPSE DSEL RPUSD4 EMILIN1 ZCCHC7 MICU1 SLC4A10 LMBRD2 PSMD6 TMOD3 HRNR CD40 ARL4D ADGB
RFX2 ZPBP DDA1 ARL13A ARHGEF3 IFIT3 ERVFRD-1 SPATA7 ANKRD36B POLR1G SELENOF SCAMP1 NOL11 CHST3 IFT38 H2AC12 TMED3 PTP4A2 PSMA2 SV2A TXNRD2 SLC12A3 ZNF676 NOL9 LONRF1
DNAH11 RASL12 DOCK1 HMGA1 RALGAPB ANKRD26 KCNJ13 PLIN3 NCAPG2 TMEM147 SLC6A18 B4GALNT3 TSPYL2 MIPEP ADAMTSL5 PATJ ARHGAP21 PPFIA2 ULK2 LYPD6 ZNHIT6 ZNF615 DEFB118 CCDC191 SLC22A6
GPD2 ARID5B ADAM10 NDUFA8 AP2A1 BMP2K MOB4 GALR3 RNF113A DHX57 ODAD3 RBM15 AKAP13 DDB1 NT5DC3 MTMR14 SAXO4 PTRH2 RANBP17 ZRANB2 COA8 STK17B SPAG9 FAF1 PPP1R12A
ST8SIA6 PRPF31 TEX2 ASPM DMRT2 CCDC93 OR5L2 MSRA MYCL PMVK TEKT5 TP53INP2 ZNF672 MOCS1 TOP3A MTCL1 HEXD ZMYND12 SLC6A16 PHLDB3 LENG8 ATP12A SPATA1 MLF2 FLRT3
MATK TJP2 YY1 GPR137B RAN IGFBPL1 PLXDC1 NSD2 RNF185 PREX2 HTR2A CLCN3 CIMAP1A SLC66A2 ARHGAP45 SLC26A11 USP26 STARD13 SLC25A26 NBPF11 RNF214 NFKBIB PARD6A PRKAR2B NSMCE2
SLC25A3 SLC39A8 TBXA2R PIK3C2G ELP4 SCFD1 NEMF ITPRID1 KCTD12 NONO UEVLD SLC19A3 SUFU OXSM AKAP4 CC2D2B RPL9 ERP29 EHD2 PRPF38A LGALS1 ZNF875 GAS1 COX15 AIG1
FNDC1 RGL4 RAB1B MYRIP XPO6 CXCR1 OPA3 SRSF12 CRNKL1 PRKAR1A DNAH8 SEMA4A ZNF782 DAND5 SULT1A4 OXGR1 UBE3C WDR4 RAG2 SUGP2 RXFP4 OR5H1 NCK1 MTUS1 NUDC
DPT PLEKHF1 AASDHPPT POU5F1 STAT6 EIF4A3 CCNK ADGRA2 TICRR HSPA4 BTN3A2 TNFRSF10B MAP2K7 ITGB3 ADNP2 EIF2AK3 UFM1 CRCP

Gene list: UROGENITAL SYSTEM
